Relations of Homo sapiens CCL20 in MSigDB transcription factor motif sets, through Pathway Commons

CCL20 has its expression controlled by CDC5L; ESRRA; ETS2; HNF1A; MYOD1; PAX5; REL; TCF3; ZEB1.